glycosyltransferase activity
Caenorhabditis elegans, Gene Ontology annotations

Catalysis of the transfer of a glycosyl group from one compound (donor) to another (acceptor).

Identifier: GO:0016757
Synonyms: transferase activity, transferring glycosyl groups; transglycosidase activity; transglycosylase activity
Parent terms: is a transferase activity
Child terms with annotated genes: UDP-glycosyltransferase activity (143); hexosyltransferase activity (219); pentosyltransferase activity (19)
Aspect: molecular function
Evidence codes: IBA biological aspect of ancestor; IDA direct assay; IEA electronic annotation

Genes annotated directly (3):
- rib-1 (Exostosin-1 homolog): enables, IEA; IBA
- F35C11.4 (uncharacterized protein): enables, IEA; IBA
- rib-2 (Exostosin-like-3 homolog): enables, IEA; IBA

Genes annotated directly: enables, IBA (39):
B0024.15, bre-2, bus-17, bus-2, C06E1.7, C14C6.3, C17A2.4, C18G1.8, C47F8.3, C47F8.5, C47F8.6, C54C8.3, E03H4.11, EGAP9.3, F08A8.5, F11A5.5, F14B6.4, F14B6.6, F17B5.6, F31F4.11, F31F4.17, F41D3.6, F48F7.3, F58D5.3, fut-2,
galt-1, gtnt-16, svh-11, T09E11.10, T09F5.1, T15D6.5, T25D10.1, T26E4.3, T26E4.4, T26H5.8, T28A8.2, T28F2.1, W07G4.2, Y71H2AM.14

Genes annotated directly: enables, IEA (74):
T27F6.1 T14B4.9 gtnt-33 gtnt-52 sqv-3 ogt-1 W09D10.5 R07B7.6 cgt-3 T28F3.9 F26D2.3 gly-21 gtnt-58 C16D9.6 algn-9 gtnt-53 gtnt-5 gtnt-21 Y38C1AB.5 gtnt-20 Y38C1AB.1 algn-12 gtnt-55 gly-18 gly-15
F56H6.1 gtnt-49 gtnt-4 bus-4 subs-4 gtnt-10 gly-1 gtnt-11 H41C03.3 gly-17 gtnt-28 lge-1 bre-4 cgt-2 gtnt-47 T09E11.6 sqv-6 C38H2.2 E03H4.3 gyg-2 gly-19 bus-8B C02H6.1 ZC250.2 gtnt-6
Y51H4A.25 gly-16 gtnt-46 gtnt-22 gtnt-36 gtnt-25 bah-1 gtnt-50 F35H8.2 algn-2 gtnt-19 pigb-1 gtnt-23 T09E11.9 gtnt-26 C17A2.3 H12D21.10 ZK1225.2 gyg-1 R07C3.3 gtnt-44 algn-11 gtnt-15 cgt-1

Genes annotated directly: enables, IBA; IEA (27):
- bah-2 (Glycosyltransferase family 92 protein)
- gtnt-1 (Glycosyltransferase family 92 protein)
- gtnt-12 (Glycosyltransferase family 92 protein)
- gtnt-17 (Glycosyltransferase family 92 protein)
- gtnt-18 (Glycosyltransferase family 92 protein)
- gtnt-2 (Glycosyltransferase family 92 protein)
- gtnt-24 (Glycosyltransferase family 92 protein)
- gtnt-27 (Glycosyltransferase family 92 protein)
- gtnt-29 (Glycosyltransferase family 92 protein)
- gtnt-3 (Glycosyltransferase family 92 protein)
- gtnt-31 (Glycosyltransferase family 92 protein)
- gtnt-34 (Glycosyltransferase family 92 protein)
- gtnt-35 (Glycosyltransferase family 92 protein)
- gtnt-37 (Glycosyltransferase family 92 protein)
- gtnt-39 (Glycosyltransferase family 92 protein)
- gtnt-40 (Glycosyltransferase family 92 protein)
- gtnt-41 (Glycosyltransferase family 92 protein)
- gtnt-42 (Glycosyltransferase family 92 protein)
- gtnt-43 (Glycosyltransferase family 92 protein)
- gtnt-45 (Glycosyltransferase family 92 protein)
- gtnt-48 (Glycosyltransferase family 92 protein)
- gtnt-51 (Glycosyltransferase family 92 protein)
- gtnt-56 (Glycosyltransferase family 92 protein)
- gtnt-57 (Glycosyltransferase family 92 protein)
- gtnt-7 (Glycosyltransferase family 92 protein)
- gtnt-8 (Glycosyltransferase family 92 protein)
- gtnt-9 (Glycosyltransferase family 92 protein)

Complexes and other annotated entities (1):
- Glycogen synthase-glycogenin complex: enables, IDA PMID:24982189

Further genes annotated to more specific terms (166):
ugt-4, ugt-36, F53C3.11, upp-1, fut-8, ugt-30, gba-4, ugt-64, glct-2, gly-9, ugt-17, agl-1, ugt-63, tgt-1, stt-3, gly-10, BE10.3, chs-1, ugt-61, piga-1, dpm-1, ugt-21, let-268, ugt-34, ugt-11,
algn-8, gly-8, ugt-54, ugt-15, F13G3.6, ugt-52, T05A7.11, B0228.7, ugt-58, ugt-41, algn-1, tps-1, pigv-1, F10E7.1, ppat-1, fut-1, Y43D4A.2, C05E4.15, ugt-32, ugt-8, ugt-26, gly-3, gly-11, dpy-19, ugt-56,
ugt-5, F54C1.1, ugt-25, D2045.9, ugt-7, C03A7.13, ugt-14, C07E3.8, ugt-19, pnp-1, ugt-65, pygl-1, F53A2.11, ugt-3, fut-5, ugt-38, F32D1.3, ugt-27, ugt-45, ugt-12, ugt-9, ugt-51, sir-2.3, ugt-62, tank-1,
sqv-8, F10D2.8, ugt-47, algn-13, algn-10, gsy-1, C27D9.1, C11D2.4, ugt-55, ugt-48, glct-1, gly-12, ugt-50, gly-6, fut-3, ugt-33, ugt-67, gba-3, ugt-18, glct-3, hprt-1, ugt-42, aprt-1, uggt-2, ugt-6,
ugt-40, B0205.4, uggt-1, ugt-44, ugt-22, ugt-10, F45F2.10, F38B6.6, gly-5, glct-6, fut-6, ugt-37, ugt-60, gly-2, ugt-35, sqv-5, T10B10.8, algn-6, gly-13, ugt-57, ugt-59, parp-1, glct-5, gly-4, ugt-13,
mig-22, sqv-2, tgt-2, gba-2, parp-2, ugt-53, T05A7.13, gly-14, pigm-1, ugt-43, gly-7, umps-1, gly-20, glct-4, ugt-66, ugt-29, ugt-28, ugt-39, bus-22, ugt-23, bre-5, chs-2, ugt-49, ugt-1, Y47D3A.1,
R12E2.11, ugt-24, sir-2.2, algn-3, ugt-31, ugt-20, ugt-16, T04A8.7, gba-1, pad-2, bre-3, ugt-46, pfut-1, tps-2, ugt-2, algn-5
